# kainate selective glutamate receptor complex

Organism: Homo sapiens
Source: Harmonizome dataset GO Cellular Component Annotations 2015
Set type: cellular component

An assembly of four or five subunits which form a structure with an extracellular N-terminus and a large loop that together form the ligand binding domain. The C-terminus is intracellular. The ionotropic glutamate receptor complex itself acts as a ligand gated ion channel; on binding glutamate, charged ions pass through a channel in the center of the receptor complex. Kainate receptors are multimeric assemblies of GluR5-7 and KA-1/2 subunits. (Gene Ontology, GO_0032983)

Genes (7):
GRIK1, GRIK5, GRIK2, GRIK4, GRIK3, NETO1, NETO2

Link: http://amigo.geneontology.org/amigo/term/GO:0032983
